Organism: Homo sapiens
Source: ChEA3, GTEx co-expression library
Content: the 300 genes whose expression follows the factor's most closely across GTEx samples

Co-expressed genes (300):
NMI, SP110, TRIM21, IFNAR2, IL10RB, ST8SIA4, LYN, GIMAP2, CXorf38, CD53, LAT2, CARD8-AS1, SNX20, TASL, TLR6, GPR65, MOB3A, PSMB8-AS1, MYD88, VAV1, PIK3CD, RAC2, APBB1IP, RGS19, SASH3,
FERMT3, ARL11, PTPN6, LINC00528, LAPTM5, TLR1, ARHGAP30, CGAS, PIK3CG, DOK3, GMIP, DOK1, VASP, PSMB9, CYBC1, ALPK1, GPR132, MSL3, ARHGDIB, ZNF230, GPSM3, H3-3A, GMFG, BTK, ARPC1B,
TRIM25, LITAF, TNFSF13B, MX2, NCF2, RAB8A, ZNF586, ARHGAP25, BIN2, BATF, NCF1C, RIN3, PTPN22, WAS, IGFLR1, CSF2RB, LRRC25, EVI2B, CORO1A, LCP1, ELF4, STK4, ADGRE2, PIK3R5, TBXAS1,
NCF1, RNASEL, C16orf54, HCK, CASP4, FGR, RASGRP4, PSMB8, DOCK2, CYTH4, NCF4, IGSF6, PTPRC, CLEC4A, JAK3, FCGR2A, HCLS1, IKZF1, PGS1, STK17B, MCTP2, VIM-AS1, ADAM8, PPP1R18, CTBS,
ARHGAP15, CASP1, NCF1B, RHOG, ICAM3, RP2, RILPL2, TPK1, COTL1, CR1, NADK, THEMIS2, LILRA6, CD300LF, SAMSN1, RNF149, MIR3667HG, NRROS, CD33, GRK6, SIGLEC9, GPR141, LSP1, TIPE2, ARPC5,
NCKAP1L, CARD16, MAPK14, PSTPIP1, MEFV, ZDHHC18, FGD3, PPCDC, SIRPB2, AP5B1, IL17RA, STX11, FPR2, MFNG, SELPLG, LY96, HAUS4, ACAP1, MICB, CRLF3, WIPF1, LILRB3, RPS6KA1, FYB1, PELATON,
LILRA1, ALOX5, BST1, SIGLEC7, CSF2RA, CCR1, DDX60L, RIPOR2, UNC13D, GAPT, MXD3, IL2RG, SIRPB1, TNFRSF10C, SOWAHD, SPI1, GRB2, IL27RA, PYGL, DLEU2, ZNF267, CDC42SE1, SWSAP1, CEACAM21, C5AR2,
ITGAM, CAP1, LY86, TYROBP, MYO1F, SHKBP1, SECTM1, ITGB2, ST20, PLEK, NSUN3, CD300A, SP100, SYK, ARPC4, C19orf38, S1PR4, ARHGAP9, CYBA, FKBP15, RNASET2, RINL, PPM1M, NAIP, TREML2,
TRAF3IP3, S100Z, LILRA2, CKLF, TLR8, CASP8, PTAFR, IRAK4, USP15, UNC93B1, ITGB2-AS1, CFP, CD58, OSCAR, APOBEC3A, RIT1, RGS18, ANKRD44, SIGLEC14, SIPA1, IL18RAP, JAML, SLC12A9, GRAP2, NUMB,
HLA-B, LILRB2, PSTPIP2, AQP9, TRIM38, FFAR2, SRGN, HLA-C, ARRB2, FRAT2, PLCG2, TLR9, APOBR, SIGLEC5, RARA-AS1, CYB5R4, LIMD2, CPPED1, NFE2, UBR5-DT, MILR1, TNFSF8, FCER1G, CLIC1, NLRP12,
ADGRE5, SLA, SKAP2, HCG27, ARID3A, C1orf162, NLRC4, PIK3AP1, LST1, PIK3CD-AS1, DCP2, BIN3, LCP2, FPR1, NKAP, MOB1A, CD37, B9D2, HBB, ISY1, AOAH, CCR2, ISG20, HRH2, ARHGAP45,
CD86, PPP1R3D, IFNGR2, TMEM71, P2RY13, PLXNC1, PIGB, LINC01410, APOBEC3D, DCLRE1C, PRKCD, SCLT1, NRBF2, HELB, QTGAL, FADD, CIDEB, ITGAX, CTSS, CD300C, PEAK3, RAB43, CCNDBP1, SLC22A4, TLR2

Transcription factor: IRF2 (interferon regulatory factor 2)
